# TERF1

Organism: Homo sapiens
Source: miEAA, TransmiR Transcription factors precursor

microRNAs (4):
hsa-mir-10396a, hsa-mir-12136, hsa-mir-3648-2, hsa-mir-4485
